microRNA set: response to endoplasmic reticulum stress (GO:0034976)
Species: Homo sapiens
Database: miEAA, GO Annotations mature

microRNAs (1):
- hsa-miR-200c-3p
